BENZANTHRONE
Homo sapiens, Probes & Drugs

Targets (4):
- CYP3A4 (cytochrome P450 family 3 subfamily A member 4): biochemical pActivity 4.4
- CASP1 (caspase 1): biochemical pActivity 4.8
- CASP7 (caspase 7): biochemical pActivity 4.8
- DNMT1 (DNA methyltransferase 1): biochemical pActivity 4.39
